PDCD1LG2 (Homo sapiens): relations recorded in MSigDB transcription factor motif sets

PDCD1LG2 has its expression controlled by FOXD1; FOXF2.